Gene list: CAL-27
Species: Homo sapiens
Database: Harmonizome dataset COSMIC Cell Line Gene Mutation Profiles
Description: Human tongue squamous cell carcinoma established from the poorly differentiated squamous cell carcinoma of the tongue removed from a 56-year-old man before treatment in 1982. (BRENDA Tissue and Enzyme Source Ontology, BTO_0000921)
Set type: cell line
Association: gene-cell line associations by mutation of gene in cell line
Measurement: gene mutation by data aggregation

Genes (595):
ABCC3, ABCC9, ABL1, ADAM23, ADCY3, ADGRA3, ADGRE3, ADGRL2, ADGRV1, AFP, AGAP3, AGPAT3, AGTR1, AHDC1, AHSP, AKAP11, ALDH1L2, ALDH4A1, AMBRA1, ANKHD1, ANKHD1-EIF4EBP3, ANKRD36, ANKRD6, AP2M1, AP5Z1,
APBA1, APC, APOE, ARAP1, ARFGEF2, ARHGAP9, ARHGDIB, ARHGEF38, ARID5B, ASB11, ASH1L, ASPHD1, ATAD5, ATG13, ATP10D, ATP1A1, ATP1B3, ATP1B4, ATP2A2, ATP2B4, ATRX, ATXN1, AZIN1, B4GALT3, BAD,
BAZ2B, BBOX1, BBS9, BECN1, BFSP1, BGN, BIRC6, BLTP2, BYSL, C1R, CA3, CACNA2D4, CALCB, CALR, CAND1, CASP8, CATSPER1, CBLN4, CCDC15, CCDC180, CCDC191, CCDC78, CCNYL1, CCZ1, CD163L1,
CD320, CD93, CDC16, CDC34, CDCA5, CDH10, CDH16, CDH5, CDHR3, CDK5RAP1, CDKN1A, CDKN2A, CENPU, CEP162, CEP170, CEP295, CGN, CHCHD10, CHD3, CHD7, CHGB, CHRNB2, CHUK, CMTR2, CNGB1,
CNTNAP5, COBL, COL11A1, COL14A1, COL1A2, COL22A1, COL5A1, COL6A3, COL6A6, COLEC12, COPB2, COX10, CPAP, CPNE7, CPXM2, CRCP, CREBBP, CRTC2, CSMD3, CST9LP1, CSTF1, CTBP2, CYFIP1, CYFIP2, CYP24A1,
CYP2F1, CYP2S1, DAAM2, DAB2IP, DARS1, DBT, DCC, DCLRE1A, DDX23, DEPDC7, DGKI, DIS3, DMBT1, DNAH1, DNAH3, DOCK1, DOP1B, DPP4, DSCAM, DVL2, ECE2, EEPD1, EGFLAM, EIF3E, EIF4G3,
ELMOD2, ELP1, EMILIN2, EMP1, EPB41, EPB41L4A, EPDR1, EPHA6, EVC2, EVPLL, EXOC3, FAM135B, FAM47C, FASN, FAT3, FBXL18, FBXO16, FGF23, FITM1, FLG, FLNB, FLT4, FLYWCH1, FMN1, FMNL3,
FOS, FOXK1, FPGS, FRS3, FRY, FSCB, FUZ, GABARAP, GABRG2, GAREM2, GBF1, GCN1, GDAP2, GDF6, GIT2, GJA4, GLI4, GON4L, GP6, GPATCH8, GRID1, GSTCD, GTF2IRD1, GTF3C1, H1-7,
H2BC3, HEXB, HGF, HIF1A, HIPK3, HIVEP1, HLA-A, HLX, HMGCLL1, HNRNPL, HS3ST3B1, HSPA4, HUWE1, HYAL4, HYDIN, IBTK, IFNLR1, IFT81, IGHV1OR21-1, IGSF9, INPP5B, IQCH, ITGA10, ITGAD, IZUMO1,
JCAD, JPT2, KANSL3, KAT14, KCNAB2, KCNC2, KCNF1, KCNJ4, KCNK9, KCTD9, KDM6A, KHK, KIF21A, KIF6, KL, KLC2, KLHL20, KLRG1, KMT2E, KMT5A, KSR1, LAMA1, LAMB4, LAMC2, LARS1,
LCE3C, LCMT1, LCP2, LIFR, LIG3, LILRA6, LIPI, LLGL2, LMF2, LOC81691, LONP1, LOX, LPA, LPO, LRATD1, LRP1, LRP12, LRP1B, LRP2, LRRK1, LUZP2, LZTR1, MAP1B, MAPK8IP1, MAPK8IP3,
MCM4, METTL22, MID2, MIOS, MMP16, MMP26, MMRN1, MOCOS, MRM3, MRPL37, MSH3, MTSS1, MUC16, MUC2, MUC4, MUC5AC, MUC5B, MUC6, MYO5C, MYPN, N4BP1, NACAD, NADSYN1, NAMPT, NAV3,
NBAS, NBPF9, NCAPG, NDST2, NEB, NFAT5, NLRP4, NPHP4, NPRL3, NRAS, NRBP1, NUP42, OGFRL1, OLFM3, OR1G1, OR2L2, OR2M4, OR4C16, OR52A1, OR52D1, OR52I1, OR5D18, OR5P2, OR6N1, OSMR,
OTOGL, PARD6A, PASK, PCDH9, PCDHA13, PCDHB10, PCDHB13, PCDHB6, PCSK7, PDLIM5, PDZD4, PEAR1, PELP1, PEX1, PEX7, PGM2, PGR, PHC1, PHF1, PI3, PI4KB, PID1, PIK3CG, PIWIL3, PJA2,
PKHD1L1, PKP4, PLD1, PLEC, PLEKHA6, PLEKHG1, PLEKHG4B, PLG, PLXNB2, PMPCB, PNCK, POF1B, POFUT2, POLA2, POLQ, POLR1B, POLR2D, POM121L2, POP1, POPDC1, POU6F2, PPCDC, PPM1N, PPP1R21, PPP1R9A,
PPP3R2, PRB2, PREPL, PRH2, PRKACB, PROX2, PRPF6, PRRG3, PRSS16, PSKH1, PSMC4, PSMD5, PTDSS1, PTGDS, PTPN5, PTPRD, PTPRT, PTTG1, PUM2, PXDNL, RABGAP1L, RAC1, RAD21L1, RAG2, RAP1B,
RBMX, RECQL4, REL, RELCH, REXO1, RGL3, RGS7BP, RHBG, RHPN1, RIF1, RIMS2, RNF113B, RNF123, RNF2, RNFT1, ROBO2, ROM1, ROS1, RPAP1, RPL14, RPS6KA2, RRBP1, RSF1, RTL4, RYR2,
S100Z, SANBR, SAP30L, SART1, SAT1, SCAF8, SCCPDH, SCN5A, SCUBE1, SDK1, SDR39U1, SEC14L5, SEC23A, SECISBP2L, SEMA4F, SERF2, SETD1B, SEZ6, SF3A1, SF3A3, SFSWAP, SGO2, SH2D3A, SHISA2, SIDT1,
SIRAL2, SLC10A5, SLC11A1, SLC22A15, SLC22A23, SLC28A1, SLC29A4, SLC35F5, SLC39A5, SLC44A3, SLC4A7, SLC5A8, SLC6A16, SLC7A9, SLC9A9, SLCO2B1, SLFN12L, SLX4, SMAD4, SMC6, SNAP47, SNAPC4, SNX15, SNX18, SNX2,
SOCS6, SOX5, SPAG1, SPAG8, SPATA7, SPDEF, SPEN, SPHKAP, SPTA1, SPTBN4, SRRM4, SRSF4, SSR1, SSU72, ST14, ST7, STK36, STOML1, STXBP5, SUCNR1, SUZ12, SYNE1, SYT9, TANGO2, TANGO6,
TAS2R7, TBATA, TBC1D10A, TBC1D5, TBX20, TCP11, TEAD3, TERB1, TEX9, TFDP2, TGDS, TGFBR1, THBS2, THOC5, THSD7B, TIE1, TIMM50, TMED8, TMEM186, TMEM219, TMEM242, TMEM79, TNIP1, TNIP3, TOP3B,
TP53, TP73, TPCN1, TRAF3, TRIM56, TRIM9, TRPV1, TRPV5, TSHR, TSPO2, TTC24, TTC6, TTF1, TTLL2, TTN, UBR5, UFL1, UGT2A1, UGT2B10, UHRF2, UMODL1, UNC13B, USO1, USP35, USP9X,
UTP20, VCAN, VPS13D, VWA3A, VWA8, WFIKKN1, WNT9A, WWOX, XPO1, XRCC6, YES1, YTHDC2, ZC3H10, ZC3H12D, ZDHHC5, ZER1, ZFAT, ZFPM2, ZMAT1, ZMIZ2, ZMYM4, ZNF107, ZNF236, ZNF250, ZNF251,
ZNF257, ZNF433, ZNF451, ZNF496, ZNF544, ZNF568, ZNF587, ZNF599, ZNF622, ZNF680, ZNF709, ZNF780B, ZNF788P, ZNF8, ZNF800, ZNF805, ZNF878, ZNF99, ZRSR2P1, ZXDB
